GO term: gallbladder development
Species: Mus musculus
Database: Gene Ontology annotations
Description: The progression of the gallbladder over time, from its initial formation to the mature structure. The gallbladder is a cavitated organ that stores bile.
Identifier: GO:0061010
Parent terms: is a animal organ development; part of hepaticobiliary system development
Aspect: biological process
Evidence codes: IEA electronic annotation; IMP mutant phenotype; ISO sequence orthology

Genes annotated directly (4):
- Sox17 (SRY (sex determining region Y)-box 17): acts upstream of or within, IMP PMID:19913509
- Nipbl (NIPBL cohesin loading factor): involved in, IEA; ISO
- Blvra (biliverdin reductase A): acts upstream of or within, IMP PMID:29195835
- Hhex (hematopoietically expressed homeobox): acts upstream of or within, IMP (results in development of gallbladder primordium) PMID:17580084
